Organism: Homo sapiens
Source: Enrichr library DisGeNET
Set type: genes associated with a disease
Resource: https://www.disgenet.org

Genes (10):
PORCN, NOG, MAPK1, APC, MMP1, CRKL, BCR, COL7A1, LRP4, ROR2

Set: Absent fingernail
